# alpha-thalassemia myelodysplasia syndrome

Organism: Caenorhabditis elegans
Source: Alliance of Genome Resources disease annotations
Evidence codes: IEA electronic annotation

A syndrome characterized by acquired alpha-thalassemia in association with a multilineage myelodysplasia that has material basis in somatic mutation in the ATRX gene on chromosome Xq21.1.

Associated genes (1):
- xnp-1 (Transcriptional regulator ATRX homolog): implicated via orthology, IEA based on ATRX (Hsa)

Identifier: DOID:0112125
Synonyms: acquired HbH disease; acquired hemoglobin H disease; alpha-thalassemia-myelodysplastic syndrome; ATMDS
Parent terms: is a X-linked monogenic disease; is a myelodysplastic syndrome; is a alpha thalassemia
